Compound: PD135200
Species: Homo sapiens
Database: Probes & Drugs

Targets (4):
- JAK1 (Janus kinase 1): covalent; biochemical pActivity 6.64
- JAK2 (Janus kinase 2): covalent; biochemical pActivity 6.33
- JAK3 (Janus kinase 3): covalent; biochemical pActivity 6.4
- TYK2 (tyrosine kinase 2): covalent; biochemical pActivity 5.74
